# GOBP_REGULATION_OF_ACTIN_FILAMENT_ORGANIZATION

Organism: Homo sapiens
Source: MSigDB 2026.2.Hs, GO biological process

regulation of actin filament organization

Members (243):
TAC1, SYNPO, AMOT, ALMS1, S100A10, CDC42EP2, ADD1, ARHGEF10, LIMCH1, HAX1, CCL24, BAIAP2L2, ARHGAP40, INPP5K, PDXP, SSH2, DLC1, SCIN, PTK2B, CDC42EP5, RHPN2, PHLDB2, TENM1, CYRIA, CDC42EP1,
CRACD, WASHC2A, ARHGAP18, CSF3, C15orf62, S1PR1, SH3BP1, CDC42EP3, ARAP1, NCKAP1, TMSB4X, CFL1, PPFIA1, RGCC, CCDC88A, NAA80, ACTN2, COTL1, PLEK, WASHC1, CYFIP1, TESK1, LMOD1, RHOC, CAPG,
FCHSD2, CTNNA2, PFN3, XIRP2, WDR1, PICK1, NCK1, ARHGAP28, SEMA5A, INPPL1, VILL, SHANK3, AVIL, CGNL1, MIR20A, PRKCD, PAK1, ARHGEF10L, PREX1, RAPGEF3, WASF1, LIMK1, CCR7, RHOA, SVIL,
SLIT2, KANK1, TMOD4, TMSB4Y, ABITRAM, WASHC3, SH3PXD2B, GMFB, FCHSD1, PFN1, CAPZA1, GSN, CXCL12, NRP1, ARHGAP6, CAPZB, RAC1, ACTG1, PFN2, CFL2, KANK3, ALOX15, CORO1A, F11R, WASF2,
TWF1, VASP, TSC1, SSH3, SERPINF2, CORO1B, ARFIP2, SHANK1, FHOD3, VIL1, BIN1, WASHC5, BAIAP2L1, PLEKHG2, CARMIL1, EPS8, TMEFF2, WASF3, NF2, APOA1, PAK2, CDC42, ASAP3, CCN2, RASA1,
ROCK1, OAZ3, ARHGEF15, FLII, DAAM2, PPM1E, ESAM, WHAMM, MYOC, CCL21, ARHGEF18, MIR138-1, ARFGEF1, CYFIP2, WASH3P, BAG4, TPM1, ARF1, TMOD1, KANK2, ASB2, EVL, MYADM, LMOD2, CARMIL2,
PIK3R1, MTPN, PYCARD, C9orf72, TMOD2, TJP1, PIK3CA, TACR1, PXN, GBA2, CTTN, RGS4, HCLS1, MIR214, CLASP2, HCK, TMOD3, MIR149, RHPN2P1, FERMT2, PTGER4, ADD2, NCKAP1L, FER, ARF6,
CD47, PRKN, TGFBR1, CCL11, ADD3, KANK4, CYRIB, HIP1R, SMAD3, ARPIN, ABL1, TWF2, CCL26, MIR21, ARPC5L, SDC4, RAB40B, CARMIL3, ARPC5, TGFB3, ABI2, TRIOBP, GPR65, NCK2, LATS1,
WASHC4, SLC9A1, SSH1, AP1AR, EPHA1, ARFIP1, RHPN1, PLEKHH2, CAPZA2, RNH1, PRKCE, ROCK2, CX3CL1, CAPZA3, F2RL1, FLNA, RDX, TACSTD2, BRK1, PAK3, GMFG, SNX9, PPM1F, SYNPO2L, WAS,
FHOD1, ITGB1BP1, WASHC2C, SFRP1, ARHGAP35, WASH6P, SWAP70, DNAI3, LPAR1, SYNPO2, CLASP1, CDC42EP4, LMOD3, MTSS1, SORBS3, WNT4, LIMA1, BAIAP2

Exact source: GO:0110053
